# actomyosin structure organization

Organism: Sus scrofa
Source: Gene Ontology annotations
Aspect: biological process
Evidence codes: IBA biological aspect of ancestor; IEA electronic annotation

A process that is carried out at the cellular level which results in the assembly, arrangement of constituent parts, or disassembly of cytoskeletal structures containing both actin and myosin or paramyosin. The myosin may be organized into filaments.

Genes annotated directly (2):
- ALKBH4 (alkB homolog 4, lysine demethylase): involved in, IBA; IEA
- CDC42BPA (CDC42 binding protein kinase alpha): involved in, IBA; IEA

Genes annotated directly: involved in, IEA (8):
- MYO18A (myosin XVIIIA)
- LIMCH1 (LIM and calponin homology domains 1)
- CNN3 (calponin 3)
- CDC42BPB (CDC42 binding protein kinase beta)
- MYH9 (myosin heavy chain 9)
- CNN2 (calponin 2)
- F11R (F11 receptor)
- CNN1 (calponin 1)

Genes annotated directly: involved in, IBA (4):
CDC42BPG, EPB41L4B, MYH11, ROCK1

Further genes annotated to more specific terms (59):
ACTA1, ARRB1, CAPN3, CASQ1, CASQ2, CFLAR, CSRP1, CSRP2, CSRP3, CUL3, FAM171A1, FHDC1, FLII, FLNC, FRMD4B, IQGAP1, IQGAP2, IQGAP3, ITGB5, KCTD13, KLHL41, KRT19, KRT8, LMOD1, LMOD2,
LUZP1, MYBPC1, MYBPC2, MYBPC3, MYBPH, MYL9, MYLK3, MYOM1, MYOM2, MYOM3, MYOZ1, MYOZ3, MYPN, NEB, NEBL, NEURL2, NRAP, PDGFRA, PDGFRB, PGM5, PHACTR1, PROX1, RACGAP1, RHOA, RTKN,
SIX4, SRC, TMOD1, TMOD2, TMOD4, TNFAIP1, TNNT1, TNNT2, ZYX

Identifier: GO:0031032
Synonyms: actomyosin organization; actomyosin structure organisation
Parent terms: is a actin cytoskeleton organization
Child terms with annotated genes: myofibril assembly (42); stress fiber assembly (12); actomyosin contractile ring organization (5); sarcomere organization (25)
